Organism: Danio rerio
Source: FishEnrichr library GO Biological Process 2018
Set type: genes annotated to a Gene Ontology biological process

Genes (15):
- b3gat1a (beta-1,3-glucuronyltransferase 1 (glucuronosyltransferase P) a)
- b3gat1b (beta-1,3-glucuronyltransferase 1 (glucuronosyltransferase P) b)
- b3gat2 (beta-1,3-glucuronyltransferase 2 (glucuronosyltransferase S))
- b3gat3 (beta-1,3-glucuronyltransferase 3 (glucuronosyltransferase I))
- chst11 (carbohydrate sulfotransferase 11)
- chst3a (carbohydrate sulfotransferase 3a)
- chst3b (carbohydrate sulfotransferase 3b)
- chst7 (carbohydrate sulfotransferase 7)
- chsy1 (chondroitin sulfate synthase 1)
- csgalnact1a (chondroitin sulfate N-acetylgalactosaminyltransferase 1a)
- csgalnact2 (chondroitin sulfate N-acetylgalactosaminyltransferase 2)
- ext2 (exostosin glycosyltransferase 2)
- extl3 (exostosin like glycosyltransferase 3)
- pxylp1 (2-phosphoxylose phosphatase 1)
- uxs1 (UDP-glucuronate decarboxylase 1)

Gene set: chondroitin sulfate proteoglycan biosynthetic process (GO:0050650)
